enzyme binding (GO:0019899) (part 1 of 2)
Homo sapiens, miEAA, GO Annotations indirect mature

microRNAs (2150):
hsa-let-7a-2-3p, hsa-let-7a-3p, hsa-let-7a-5p, hsa-let-7b-3p, hsa-let-7b-5p, hsa-let-7c-3p, hsa-let-7c-5p, hsa-let-7d-3p, hsa-let-7d-5p, hsa-let-7e-5p, hsa-let-7f-1-3p, hsa-let-7f-2-3p, hsa-let-7f-5p, hsa-let-7g-3p, hsa-let-7g-5p, hsa-let-7i-5p, hsa-miR-1-3p, hsa-miR-1-5p, hsa-miR-100-3p, hsa-miR-100-5p, hsa-miR-101-3p, hsa-miR-101-5p, hsa-miR-103a-2-5p, hsa-miR-103a-3p, hsa-miR-105-5p,
hsa-miR-106a-3p, hsa-miR-106a-5p, hsa-miR-106b-3p, hsa-miR-106b-5p, hsa-miR-107, hsa-miR-10a-5p, hsa-miR-10b-3p, hsa-miR-10b-5p, hsa-miR-1178-3p, hsa-miR-1178-5p, hsa-miR-1179, hsa-miR-1180-3p, hsa-miR-1180-5p, hsa-miR-1182, hsa-miR-1183, hsa-miR-1184, hsa-miR-1185-1-3p, hsa-miR-1185-2-3p, hsa-miR-1185-5p, hsa-miR-1193, hsa-miR-1199-3p, hsa-miR-1200, hsa-miR-1202, hsa-miR-1204, hsa-miR-1205,
hsa-miR-1206, hsa-miR-1207-5p, hsa-miR-1208, hsa-miR-122-3p, hsa-miR-122-5p, hsa-miR-1224-3p, hsa-miR-1224-5p, hsa-miR-1225-3p, hsa-miR-1225-5p, hsa-miR-1226-3p, hsa-miR-1226-5p, hsa-miR-1227-3p, hsa-miR-1227-5p, hsa-miR-1228-3p, hsa-miR-1228-5p, hsa-miR-1229-3p, hsa-miR-1229-5p, hsa-miR-122b-3p, hsa-miR-122b-5p, hsa-miR-1231, hsa-miR-1233-3p, hsa-miR-1233-5p, hsa-miR-1234-3p, hsa-miR-1236-3p, hsa-miR-1236-5p,
hsa-miR-1237-5p, hsa-miR-1238-3p, hsa-miR-1238-5p, hsa-miR-124-3p, hsa-miR-124-5p, hsa-miR-1243, hsa-miR-1244, hsa-miR-1245a, hsa-miR-1245b-3p, hsa-miR-1246, hsa-miR-1247-3p, hsa-miR-1248, hsa-miR-1249-5p, hsa-miR-1250-3p, hsa-miR-1250-5p, hsa-miR-1251-3p, hsa-miR-1252-3p, hsa-miR-1252-5p, hsa-miR-1253, hsa-miR-1255a, hsa-miR-1255b-2-3p, hsa-miR-1255b-5p, hsa-miR-1257, hsa-miR-125a-3p, hsa-miR-125a-5p,
hsa-miR-125b-1-3p, hsa-miR-125b-2-3p, hsa-miR-125b-5p, hsa-miR-126-3p, hsa-miR-126-5p, hsa-miR-1260a, hsa-miR-1260b, hsa-miR-1261, hsa-miR-1264, hsa-miR-1266-3p, hsa-miR-1267, hsa-miR-1268a, hsa-miR-1268b, hsa-miR-1269a, hsa-miR-1269b, hsa-miR-127-3p, hsa-miR-127-5p, hsa-miR-1270, hsa-miR-1271-3p, hsa-miR-1271-5p, hsa-miR-1272, hsa-miR-1273h-3p, hsa-miR-1273h-5p, hsa-miR-1275, hsa-miR-1276,
hsa-miR-1277-3p, hsa-miR-1277-5p, hsa-miR-1278, hsa-miR-128-1-5p, hsa-miR-128-2-5p, hsa-miR-128-3p, hsa-miR-1281, hsa-miR-1284, hsa-miR-1285-3p, hsa-miR-1285-5p, hsa-miR-1286, hsa-miR-1287-5p, hsa-miR-1288-5p, hsa-miR-1289, hsa-miR-129-1-3p, hsa-miR-129-2-3p, hsa-miR-129-5p, hsa-miR-1291, hsa-miR-1292-3p, hsa-miR-1292-5p, hsa-miR-1293, hsa-miR-1295b-3p, hsa-miR-1295b-5p, hsa-miR-1296-3p, hsa-miR-1296-5p,
hsa-miR-1297, hsa-miR-1299, hsa-miR-1301-3p, hsa-miR-1301-5p, hsa-miR-1302, hsa-miR-1303, hsa-miR-1304-3p, hsa-miR-1304-5p, hsa-miR-1305, hsa-miR-1306-3p, hsa-miR-1306-5p, hsa-miR-1307-3p, hsa-miR-130a-3p, hsa-miR-130a-5p, hsa-miR-130b-3p, hsa-miR-130b-5p, hsa-miR-132-3p, hsa-miR-1321, hsa-miR-1322, hsa-miR-1323, hsa-miR-1324, hsa-miR-133a-3p, hsa-miR-133a-5p, hsa-miR-133b, hsa-miR-134-3p,
hsa-miR-134-5p, hsa-miR-1343-3p, hsa-miR-1343-5p, hsa-miR-135a-5p, hsa-miR-135b-3p, hsa-miR-135b-5p, hsa-miR-136-3p, hsa-miR-136-5p, hsa-miR-137-3p, hsa-miR-138-1-3p, hsa-miR-138-2-3p, hsa-miR-138-5p, hsa-miR-139-3p, hsa-miR-139-5p, hsa-miR-140-3p, hsa-miR-140-5p, hsa-miR-141-3p, hsa-miR-141-5p, hsa-miR-142-3p, hsa-miR-142-5p, hsa-miR-143-3p, hsa-miR-143-5p, hsa-miR-144-3p, hsa-miR-144-5p, hsa-miR-145-3p,
hsa-miR-145-5p, hsa-miR-1468-3p, hsa-miR-146a-3p, hsa-miR-146a-5p, hsa-miR-146b-5p, hsa-miR-1470, hsa-miR-147a, hsa-miR-148a-3p, hsa-miR-148a-5p, hsa-miR-148b-3p, hsa-miR-148b-5p, hsa-miR-149-3p, hsa-miR-149-5p, hsa-miR-150-3p, hsa-miR-150-5p, hsa-miR-151a-3p, hsa-miR-151a-5p, hsa-miR-151b, hsa-miR-152-3p, hsa-miR-152-5p, hsa-miR-153-3p, hsa-miR-153-5p, hsa-miR-1537-3p, hsa-miR-1537-5p, hsa-miR-154-5p,
hsa-miR-155-3p, hsa-miR-155-5p, hsa-miR-15a-3p, hsa-miR-15a-5p, hsa-miR-15b-3p, hsa-miR-15b-5p, hsa-miR-16-1-3p, hsa-miR-16-2-3p, hsa-miR-16-5p, hsa-miR-17-3p, hsa-miR-17-5p, hsa-miR-181a-2-3p, hsa-miR-181a-5p, hsa-miR-181b-5p, hsa-miR-181c-3p, hsa-miR-181c-5p, hsa-miR-181d-3p, hsa-miR-181d-5p, hsa-miR-182-3p, hsa-miR-182-5p, hsa-miR-1825, hsa-miR-1827, hsa-miR-183-3p, hsa-miR-183-5p, hsa-miR-184,
hsa-miR-185-3p, hsa-miR-185-5p, hsa-miR-186-3p, hsa-miR-186-5p, hsa-miR-188-3p, hsa-miR-188-5p, hsa-miR-18a-3p, hsa-miR-18a-5p, hsa-miR-18b-5p, hsa-miR-1908-5p, hsa-miR-1909-3p, hsa-miR-1909-5p, hsa-miR-190a-3p, hsa-miR-190a-5p, hsa-miR-190b-5p, hsa-miR-191-5p, hsa-miR-1910-3p, hsa-miR-1910-5p, hsa-miR-1911-3p, hsa-miR-1911-5p, hsa-miR-1912-3p, hsa-miR-1913, hsa-miR-1914-3p, hsa-miR-1914-5p, hsa-miR-1915-3p,
hsa-miR-1915-5p, hsa-miR-192-3p, hsa-miR-192-5p, hsa-miR-193a-3p, hsa-miR-193b-3p, hsa-miR-193b-5p, hsa-miR-194-3p, hsa-miR-194-5p, hsa-miR-195-3p, hsa-miR-195-5p, hsa-miR-196a-3p, hsa-miR-196a-5p, hsa-miR-196b-3p, hsa-miR-196b-5p, hsa-miR-197-3p, hsa-miR-197-5p, hsa-miR-1972, hsa-miR-1976, hsa-miR-198, hsa-miR-199a-3p, hsa-miR-199a-5p, hsa-miR-199b-3p, hsa-miR-199b-5p, hsa-miR-19a-3p, hsa-miR-19a-5p,
hsa-miR-19b-1-5p, hsa-miR-19b-2-5p, hsa-miR-19b-3p, hsa-miR-200a-3p, hsa-miR-200a-5p, hsa-miR-200b-3p, hsa-miR-200b-5p, hsa-miR-200c-3p, hsa-miR-200c-5p, hsa-miR-202-3p, hsa-miR-202-5p, hsa-miR-203a-3p, hsa-miR-203a-5p, hsa-miR-203b-3p, hsa-miR-204-3p, hsa-miR-204-5p, hsa-miR-205-3p, hsa-miR-205-5p, hsa-miR-2052, hsa-miR-2053, hsa-miR-2054, hsa-miR-206, hsa-miR-208a-3p, hsa-miR-208a-5p, hsa-miR-208b-3p,
hsa-miR-208b-5p, hsa-miR-20a-3p, hsa-miR-20a-5p, hsa-miR-20b-3p, hsa-miR-20b-5p, hsa-miR-21-3p, hsa-miR-21-5p, hsa-miR-210-3p, hsa-miR-210-5p, hsa-miR-211-3p, hsa-miR-211-5p, hsa-miR-2110, hsa-miR-2113, hsa-miR-2114-5p, hsa-miR-2115-3p, hsa-miR-2115-5p, hsa-miR-2116-3p, hsa-miR-212-3p, hsa-miR-212-5p, hsa-miR-214-3p, hsa-miR-214-5p, hsa-miR-215-3p, hsa-miR-215-5p, hsa-miR-216a-3p, hsa-miR-216a-5p,
hsa-miR-216b-3p, hsa-miR-216b-5p, hsa-miR-217-5p, hsa-miR-218-1-3p, hsa-miR-218-2-3p, hsa-miR-218-5p, hsa-miR-219a-1-3p, hsa-miR-219a-5p, hsa-miR-219b-3p, hsa-miR-22-3p, hsa-miR-221-3p, hsa-miR-221-5p, hsa-miR-222-3p, hsa-miR-222-5p, hsa-miR-223-3p, hsa-miR-223-5p, hsa-miR-224-3p, hsa-miR-224-5p, hsa-miR-2276-3p, hsa-miR-2276-5p, hsa-miR-2277-5p, hsa-miR-2278, hsa-miR-2355-5p, hsa-miR-2392, hsa-miR-23a-3p,
hsa-miR-23a-5p, hsa-miR-23b-3p, hsa-miR-23b-5p, hsa-miR-23c, hsa-miR-24-3p, hsa-miR-2467-3p, hsa-miR-2467-5p, hsa-miR-25-3p, hsa-miR-25-5p, hsa-miR-2681-5p, hsa-miR-2682-3p, hsa-miR-2682-5p, hsa-miR-26a-1-3p, hsa-miR-26a-2-3p, hsa-miR-26a-5p, hsa-miR-26b-3p, hsa-miR-26b-5p, hsa-miR-27a-3p, hsa-miR-27a-5p, hsa-miR-27b-3p, hsa-miR-28-3p, hsa-miR-28-5p, hsa-miR-2861, hsa-miR-2909, hsa-miR-296-3p,
hsa-miR-296-5p, hsa-miR-297, hsa-miR-298, hsa-miR-299-5p, hsa-miR-29a-3p, hsa-miR-29a-5p, hsa-miR-29b-1-5p, hsa-miR-29b-2-5p, hsa-miR-29b-3p, hsa-miR-29c-3p, hsa-miR-29c-5p, hsa-miR-300, hsa-miR-301a-3p, hsa-miR-301a-5p, hsa-miR-301b-3p, hsa-miR-302a-3p, hsa-miR-302a-5p, hsa-miR-302b-3p, hsa-miR-302b-5p, hsa-miR-302c-3p, hsa-miR-302c-5p, hsa-miR-302d-3p, hsa-miR-302d-5p, hsa-miR-302e, hsa-miR-302f,
hsa-miR-3064-3p, hsa-miR-3065-3p, hsa-miR-3065-5p, hsa-miR-3074-3p, hsa-miR-30a-3p, hsa-miR-30a-5p, hsa-miR-30b-3p, hsa-miR-30b-5p, hsa-miR-30c-1-3p, hsa-miR-30c-2-3p, hsa-miR-30c-5p, hsa-miR-30d-3p, hsa-miR-30d-5p, hsa-miR-30e-3p, hsa-miR-30e-5p, hsa-miR-31-3p, hsa-miR-31-5p, hsa-miR-3115, hsa-miR-3116, hsa-miR-3117-5p, hsa-miR-3118, hsa-miR-3119, hsa-miR-3120-3p, hsa-miR-3120-5p, hsa-miR-3121-3p,
hsa-miR-3121-5p, hsa-miR-3122, hsa-miR-3123, hsa-miR-3124-3p, hsa-miR-3125, hsa-miR-3126-3p, hsa-miR-3126-5p, hsa-miR-3127-3p, hsa-miR-3128, hsa-miR-3129-3p, hsa-miR-3129-5p, hsa-miR-3130-5p, hsa-miR-3132, hsa-miR-3133, hsa-miR-3134, hsa-miR-3135a, hsa-miR-3135b, hsa-miR-3136-5p, hsa-miR-3137, hsa-miR-3140-3p, hsa-miR-3141, hsa-miR-3143, hsa-miR-3144-3p, hsa-miR-3144-5p, hsa-miR-3145-5p,
hsa-miR-3147, hsa-miR-3148, hsa-miR-3149, hsa-miR-3150a-3p, hsa-miR-3150b-3p, hsa-miR-3151-3p, hsa-miR-3151-5p, hsa-miR-3152-3p, hsa-miR-3152-5p, hsa-miR-3153, hsa-miR-3154, hsa-miR-3155a, hsa-miR-3155b, hsa-miR-3157-3p, hsa-miR-3157-5p, hsa-miR-3158-5p, hsa-miR-3159, hsa-miR-3160-3p, hsa-miR-3160-5p, hsa-miR-3161, hsa-miR-3162-3p, hsa-miR-3163, hsa-miR-3164, hsa-miR-3165, hsa-miR-3166,
hsa-miR-3167, hsa-miR-3169, hsa-miR-3170, hsa-miR-3171, hsa-miR-3173-3p, hsa-miR-3173-5p, hsa-miR-3174, hsa-miR-3175, hsa-miR-3176, hsa-miR-3178, hsa-miR-3179, hsa-miR-3180, hsa-miR-3180-3p, hsa-miR-3180-5p, hsa-miR-3182, hsa-miR-3183, hsa-miR-3184-3p, hsa-miR-3184-5p, hsa-miR-3185, hsa-miR-3187-3p, hsa-miR-3187-5p, hsa-miR-3188, hsa-miR-3189-3p, hsa-miR-3189-5p, hsa-miR-3190-3p,
hsa-miR-3190-5p, hsa-miR-3191-3p, hsa-miR-3191-5p, hsa-miR-3192-3p, hsa-miR-3192-5p, hsa-miR-3194-3p, hsa-miR-3196, hsa-miR-3198, hsa-miR-3199, hsa-miR-32-3p, hsa-miR-32-5p, hsa-miR-3200-3p, hsa-miR-3200-5p, hsa-miR-3201, hsa-miR-3202, hsa-miR-320a-3p, hsa-miR-320b, hsa-miR-320c, hsa-miR-320d, hsa-miR-323a-5p, hsa-miR-323b-3p, hsa-miR-323b-5p, hsa-miR-324-3p, hsa-miR-324-5p, hsa-miR-325,
hsa-miR-326, hsa-miR-328-3p, hsa-miR-328-5p, hsa-miR-329-3p, hsa-miR-329-5p, hsa-miR-330-3p, hsa-miR-330-5p, hsa-miR-331-3p, hsa-miR-331-5p, hsa-miR-335-3p, hsa-miR-335-5p, hsa-miR-338-3p, hsa-miR-338-5p, hsa-miR-339-5p, hsa-miR-33a-3p, hsa-miR-33a-5p, hsa-miR-33b-5p, hsa-miR-340-3p, hsa-miR-340-5p, hsa-miR-342-3p, hsa-miR-342-5p, hsa-miR-345-3p, hsa-miR-345-5p, hsa-miR-346, hsa-miR-34a-3p,
hsa-miR-34a-5p, hsa-miR-34b-3p, hsa-miR-34b-5p, hsa-miR-34c-3p, hsa-miR-34c-5p, hsa-miR-3529-3p, hsa-miR-3529-5p, hsa-miR-3605-5p, hsa-miR-3606-3p, hsa-miR-3606-5p, hsa-miR-3609, hsa-miR-361-3p, hsa-miR-361-5p, hsa-miR-3611, hsa-miR-3612, hsa-miR-3613-3p, hsa-miR-3614-3p, hsa-miR-3614-5p, hsa-miR-3616-3p, hsa-miR-3617-5p, hsa-miR-3618, hsa-miR-3619-3p, hsa-miR-3619-5p, hsa-miR-362-3p, hsa-miR-3620-3p,
hsa-miR-3622a-3p, hsa-miR-3622b-3p, hsa-miR-3622b-5p, hsa-miR-363-3p, hsa-miR-363-5p, hsa-miR-3646, hsa-miR-3648, hsa-miR-3649, hsa-miR-3650, hsa-miR-3652, hsa-miR-3657, hsa-miR-3658, hsa-miR-3659, hsa-miR-365a-3p, hsa-miR-365a-5p, hsa-miR-365b-3p, hsa-miR-365b-5p, hsa-miR-3660, hsa-miR-3661, hsa-miR-3662, hsa-miR-3663-3p, hsa-miR-3663-5p, hsa-miR-3664-3p, hsa-miR-3664-5p, hsa-miR-3665,
hsa-miR-3666, hsa-miR-3667-3p, hsa-miR-3668, hsa-miR-367-3p, hsa-miR-367-5p, hsa-miR-3671, hsa-miR-3672, hsa-miR-3674, hsa-miR-3675-3p, hsa-miR-3675-5p, hsa-miR-3677-5p, hsa-miR-3678-3p, hsa-miR-3679-3p, hsa-miR-3679-5p, hsa-miR-3680-3p, hsa-miR-3680-5p, hsa-miR-3681-3p, hsa-miR-3681-5p, hsa-miR-3682-3p, hsa-miR-3682-5p, hsa-miR-3684, hsa-miR-3685, hsa-miR-3686, hsa-miR-3688-3p, hsa-miR-3688-5p,
hsa-miR-3689a-3p, hsa-miR-3689a-5p, hsa-miR-3689b-3p, hsa-miR-3689b-5p, hsa-miR-3689c, hsa-miR-3689d, hsa-miR-3689e, hsa-miR-3689f, hsa-miR-369-3p, hsa-miR-3690, hsa-miR-3691-3p, hsa-miR-3691-5p, hsa-miR-3692-3p, hsa-miR-3692-5p, hsa-miR-370-3p, hsa-miR-370-5p, hsa-miR-3714, hsa-miR-371a-5p, hsa-miR-371b-5p, hsa-miR-372-3p, hsa-miR-372-5p, hsa-miR-373-3p, hsa-miR-373-5p, hsa-miR-374a-3p, hsa-miR-374a-5p,
hsa-miR-374b-3p, hsa-miR-374b-5p, hsa-miR-374c-3p, hsa-miR-374c-5p, hsa-miR-375-3p, hsa-miR-376a-3p, hsa-miR-376a-5p, hsa-miR-376b-3p, hsa-miR-376c-3p, hsa-miR-377-3p, hsa-miR-377-5p, hsa-miR-378a-3p, hsa-miR-378a-5p, hsa-miR-378b, hsa-miR-378c, hsa-miR-378d, hsa-miR-378e, hsa-miR-378f, hsa-miR-378g, hsa-miR-378h, hsa-miR-378i, hsa-miR-379-3p, hsa-miR-379-5p, hsa-miR-380-3p, hsa-miR-380-5p,
hsa-miR-381-3p, hsa-miR-382-3p, hsa-miR-382-5p, hsa-miR-383-3p, hsa-miR-383-5p, hsa-miR-384, hsa-miR-3907, hsa-miR-3908, hsa-miR-3910, hsa-miR-3911, hsa-miR-3912-5p, hsa-miR-3913-5p, hsa-miR-3914, hsa-miR-3915, hsa-miR-3916, hsa-miR-3919, hsa-miR-3920, hsa-miR-3921, hsa-miR-3922-3p, hsa-miR-3922-5p, hsa-miR-3924, hsa-miR-3925-3p, hsa-miR-3925-5p, hsa-miR-3926, hsa-miR-3927-3p,
hsa-miR-3928-3p, hsa-miR-3928-5p, hsa-miR-3929, hsa-miR-3934-3p, hsa-miR-3934-5p, hsa-miR-3936, hsa-miR-3938, hsa-miR-3939, hsa-miR-3940-3p, hsa-miR-3940-5p, hsa-miR-3941, hsa-miR-3942-3p, hsa-miR-3942-5p, hsa-miR-3943, hsa-miR-3944-5p, hsa-miR-3960, hsa-miR-3972, hsa-miR-3973, hsa-miR-3974, hsa-miR-3975, hsa-miR-3976, hsa-miR-3977, hsa-miR-3978, hsa-miR-409-3p, hsa-miR-410-3p,
hsa-miR-410-5p, hsa-miR-411-3p, hsa-miR-411-5p, hsa-miR-412-3p, hsa-miR-421, hsa-miR-422a, hsa-miR-423-3p, hsa-miR-423-5p, hsa-miR-424-3p, hsa-miR-424-5p, hsa-miR-425-3p, hsa-miR-425-5p, hsa-miR-4251, hsa-miR-4252, hsa-miR-4254, hsa-miR-4255, hsa-miR-4257, hsa-miR-4258, hsa-miR-4259, hsa-miR-4260, hsa-miR-4261, hsa-miR-4262, hsa-miR-4263, hsa-miR-4264, hsa-miR-4266,
hsa-miR-4267, hsa-miR-4268, hsa-miR-4269, hsa-miR-4270, hsa-miR-4271, hsa-miR-4272, hsa-miR-4275, hsa-miR-4276, hsa-miR-4277, hsa-miR-4278, hsa-miR-4279, hsa-miR-4280, hsa-miR-4281, hsa-miR-4282, hsa-miR-4284, hsa-miR-4286, hsa-miR-4287, hsa-miR-4288, hsa-miR-4289, hsa-miR-429, hsa-miR-4290, hsa-miR-4291, hsa-miR-4292, hsa-miR-4293, hsa-miR-4294,
hsa-miR-4295, hsa-miR-4297, hsa-miR-4298, hsa-miR-4299, hsa-miR-4300, hsa-miR-4302, hsa-miR-4306, hsa-miR-4307, hsa-miR-4309, hsa-miR-431-3p, hsa-miR-431-5p, hsa-miR-4310, hsa-miR-4311, hsa-miR-4312, hsa-miR-4317, hsa-miR-4318, hsa-miR-4319, hsa-miR-432-3p, hsa-miR-432-5p, hsa-miR-4320, hsa-miR-4321, hsa-miR-4323, hsa-miR-4324, hsa-miR-4325, hsa-miR-4326,
hsa-miR-4327, hsa-miR-4328, hsa-miR-4329, hsa-miR-433-3p, hsa-miR-4330, hsa-miR-4418, hsa-miR-4421, hsa-miR-4422, hsa-miR-4423-5p, hsa-miR-4424, hsa-miR-4425, hsa-miR-4426, hsa-miR-4427, hsa-miR-4428, hsa-miR-4429, hsa-miR-4430, hsa-miR-4432, hsa-miR-4433a-3p, hsa-miR-4433a-5p, hsa-miR-4433b-3p, hsa-miR-4434, hsa-miR-4435, hsa-miR-4436a, hsa-miR-4436b-3p, hsa-miR-4436b-5p,
hsa-miR-4438, hsa-miR-4439, hsa-miR-4441, hsa-miR-4442, hsa-miR-4443, hsa-miR-4444, hsa-miR-4445-5p, hsa-miR-4446-3p, hsa-miR-4446-5p, hsa-miR-4447, hsa-miR-4448, hsa-miR-4449, hsa-miR-4450, hsa-miR-4451, hsa-miR-4453, hsa-miR-4454, hsa-miR-4455, hsa-miR-4456, hsa-miR-4457, hsa-miR-4458, hsa-miR-4460, hsa-miR-4463, hsa-miR-4464, hsa-miR-4465, hsa-miR-4466,
hsa-miR-4467, hsa-miR-4468, hsa-miR-4469, hsa-miR-4470, hsa-miR-4471, hsa-miR-4472, hsa-miR-4474-3p, hsa-miR-4474-5p, hsa-miR-4475, hsa-miR-4476, hsa-miR-4477a, hsa-miR-4477b, hsa-miR-4478, hsa-miR-448, hsa-miR-4480, hsa-miR-4481, hsa-miR-4482-3p, hsa-miR-4482-5p, hsa-miR-4483, hsa-miR-4484, hsa-miR-4485-5p, hsa-miR-4486, hsa-miR-4487, hsa-miR-4488, hsa-miR-4489,
hsa-miR-4490, hsa-miR-4492, hsa-miR-4493, hsa-miR-4494, hsa-miR-4495, hsa-miR-4496, hsa-miR-4498, hsa-miR-4499, hsa-miR-449a, hsa-miR-449b-3p, hsa-miR-449b-5p, hsa-miR-449c-5p, hsa-miR-4500, hsa-miR-4502, hsa-miR-4503, hsa-miR-4504, hsa-miR-4505, hsa-miR-4506, hsa-miR-4507, hsa-miR-4508, hsa-miR-4509, hsa-miR-450a-1-3p, hsa-miR-450a-2-3p, hsa-miR-450a-5p, hsa-miR-450b-3p,
hsa-miR-450b-5p, hsa-miR-4510, hsa-miR-4511, hsa-miR-4512, hsa-miR-4513, hsa-miR-4514, hsa-miR-4516, hsa-miR-4517, hsa-miR-4519, hsa-miR-451a, hsa-miR-451b, hsa-miR-452-3p, hsa-miR-452-5p, hsa-miR-4520-2-3p, hsa-miR-4522, hsa-miR-4524a-3p, hsa-miR-4524a-5p, hsa-miR-4524b-3p, hsa-miR-4524b-5p, hsa-miR-4525, hsa-miR-4526, hsa-miR-4527, hsa-miR-4528, hsa-miR-4529-3p, hsa-miR-4529-5p,
hsa-miR-4530, hsa-miR-4531, hsa-miR-4533, hsa-miR-4534, hsa-miR-4535, hsa-miR-4536-5p, hsa-miR-4537, hsa-miR-4538, hsa-miR-4539, hsa-miR-454-3p, hsa-miR-454-5p, hsa-miR-4540, hsa-miR-455-3p, hsa-miR-455-5p, hsa-miR-4632-5p, hsa-miR-4633-3p, hsa-miR-4635, hsa-miR-4637, hsa-miR-4638-3p, hsa-miR-4638-5p, hsa-miR-4639-3p, hsa-miR-4640-3p, hsa-miR-4640-5p, hsa-miR-4641, hsa-miR-4642,
hsa-miR-4643, hsa-miR-4644, hsa-miR-4645-3p, hsa-miR-4645-5p, hsa-miR-4646-5p, hsa-miR-4647, hsa-miR-4649-3p, hsa-miR-4649-5p, hsa-miR-4650-3p, hsa-miR-4650-5p, hsa-miR-4651, hsa-miR-4652-5p, hsa-miR-4653-3p, hsa-miR-4653-5p, hsa-miR-4654, hsa-miR-4658, hsa-miR-4659a-3p, hsa-miR-4659a-5p, hsa-miR-4659b-3p, hsa-miR-4659b-5p, hsa-miR-466, hsa-miR-4660, hsa-miR-4661-3p, hsa-miR-4662a-5p, hsa-miR-4662b,
hsa-miR-4664-5p, hsa-miR-4665-5p, hsa-miR-4666a-3p, hsa-miR-4666a-5p, hsa-miR-4667-3p, hsa-miR-4667-5p, hsa-miR-4668-3p, hsa-miR-4668-5p, hsa-miR-4669, hsa-miR-4670-3p, hsa-miR-4671-3p, hsa-miR-4672, hsa-miR-4673, hsa-miR-4675, hsa-miR-4676-3p, hsa-miR-4676-5p, hsa-miR-4677-3p, hsa-miR-4678, hsa-miR-4679, hsa-miR-4680-3p, hsa-miR-4680-5p, hsa-miR-4681, hsa-miR-4682, hsa-miR-4683, hsa-miR-4684-5p,
hsa-miR-4685-3p, hsa-miR-4685-5p, hsa-miR-4687-3p, hsa-miR-4687-5p, hsa-miR-4688, hsa-miR-4689, hsa-miR-4690-3p, hsa-miR-4691-3p, hsa-miR-4691-5p, hsa-miR-4692, hsa-miR-4693-3p, hsa-miR-4693-5p, hsa-miR-4694-3p, hsa-miR-4694-5p, hsa-miR-4695-3p, hsa-miR-4695-5p, hsa-miR-4696, hsa-miR-4697-3p, hsa-miR-4697-5p, hsa-miR-4698, hsa-miR-4699-3p, hsa-miR-4699-5p, hsa-miR-4700-3p, hsa-miR-4700-5p, hsa-miR-4701-5p,
hsa-miR-4703-3p, hsa-miR-4703-5p, hsa-miR-4704-3p, hsa-miR-4706, hsa-miR-4707-3p, hsa-miR-4707-5p, hsa-miR-4708-3p, hsa-miR-4708-5p, hsa-miR-4709-3p, hsa-miR-4709-5p, hsa-miR-4710, hsa-miR-4711-3p, hsa-miR-4711-5p, hsa-miR-4712-3p, hsa-miR-4712-5p, hsa-miR-4713-3p, hsa-miR-4713-5p, hsa-miR-4714-5p, hsa-miR-4715-3p, hsa-miR-4715-5p, hsa-miR-4716-3p, hsa-miR-4716-5p, hsa-miR-4717-5p, hsa-miR-4719, hsa-miR-4720-3p,
hsa-miR-4720-5p, hsa-miR-4721, hsa-miR-4722-3p, hsa-miR-4722-5p, hsa-miR-4723-3p, hsa-miR-4723-5p, hsa-miR-4724-3p, hsa-miR-4724-5p, hsa-miR-4725-3p, hsa-miR-4725-5p, hsa-miR-4726-3p, hsa-miR-4726-5p, hsa-miR-4727-3p, hsa-miR-4728-3p, hsa-miR-4728-5p, hsa-miR-4729, hsa-miR-4731-5p, hsa-miR-4732-3p, hsa-miR-4732-5p, hsa-miR-4733-3p, hsa-miR-4733-5p, hsa-miR-4734, hsa-miR-4735-3p, hsa-miR-4735-5p, hsa-miR-4736
